# protein/peptide modification: decreased (L-lysine)

Organism: Saccharomyces cerevisiae S288C
Source: Saccharomyces Genome Database phenotype annotations

Genes whose perturbation gives this phenotype (2):
- PIB2 (Pib2p): null, classical genetics, nitrogen starvation, restimulation with lysine does not result in increased TORC1-dependent phosphorylation of Sch9p at T PMID:38127619
- GTR1 (Rag GTPase GTR1): null, classical genetics, nitrogen starvation, restimulation with lysine does not result in increased TORC1-dependent phosphorylation of Sch9p at T PMID:38127619

Parent terms: is a protein/peptide modification: decreased
